Organism: Homo sapiens
Source: TFLink, small- and large-scale evidence

Targets (989):
UBR2, ADAM22, PCLAF, SMG5, MCM7, RANBP3, ZBTB35, SNAP23, ADGRG4, WDR90, TAOK3, PAXBP1, USP30, EDC3, ANKRD40, PRSS27, VAV1, RNF34, DNAH5, AAK1, FAM149B1, MASP1, ENPP3, GIT1, TUBGCP4,
MRPL44, MEF2B, SBF2, GTF2H4, COPS6, CCNE1, RAF1, SNRNP70, AKT2, ZNF529, MRPL27, TUBGCP3, FREM2, GOLGA3, MAML3, FRA10AC1, VARS2, GPC6, SENP8, SLC25A45, CCDC14, TARS2, LRP6, ZNF326, ANKRD12,
SLC25A36, APOL2, NFE2L2, HIRA, CAPN2, HDGF, CCNI, KCTD21, PPP2R2A, LAMP1, RPS6KB1, RPL5, ANXA2, WTAP, DNAJC11, FGD6, ZNF540, HSP90AB1, CLEC4M, TSR3, ZMYM4, UBE2D3, POLR3F, HELQ, PSMD11,
SYCP2, ATXN2L, SMIM8, SEMA6A, PSORS1C1, OSTM1, IL2RB, SSRP1, CLTCL1, PPIL3, EFCAB7, TRUB2, SETD1A, SNRPD3, NME1, PPP1R37, CNIH3, PSCA, RPP14, FAM110A, TAFA2, UBP1, TMEM230, PDE4C, CTC1,
CCDC125, PLEKHM3, CLCN7, JMJD4, SLC4A1AP, ARHGEF12, PEPD, MED23, SENP1, CRTC3, BTRC, ZMPSTE24, CDK1, HHATL, PAFAH2, BBS2, LIG4, RARS1, TMEM101, ZBTB20, FRYL, KDM5A, PHIP, BMS1, SUPT7L,
ARSB, CFAP410, ASB6, PEAK1, REXO4, SUDS3, SPRED1, STMP1, NOPCHAP1, HYCC2, SSU72, SPSB2, TREX1, TSPAN10, PLAC8, PSTK, TRIP12, SEC13, AJUBA, RPS20, KDM3A, CTNNBL1, RILPL2, PDIA5, NCAM1,
ZMYM6, SUSD5, TUBA8, COPS9, PFDN4, STAT6, CCDC97, LYSET, MT-ND6, PROCA1, STK10, ADGRB3, NMNAT1, NCSTN, CKB, CCT6B, TMEM223, SF3A3, RBM42, PDCD6IP, GSTCD, RPS16, TMCC2, HNRNPL, POLR2I,
GNPTG, TBCB, SRSF7, NDUFAF1, ARMCX5, BRF2, SLC44A1, PTGR2, CCDC159, MAPK8IP2, WNK3, PTK2, TOMM7, CDKL3, KLHL25, FAHD1, RALB, MED9, RCOR1, SPOCK1, SF3B6, BANF1, HEATR1, DNAJC25, LHX3,
ATRIP, TSEN54, TOR1AIP1, GALNT7, LIPM, ANGEL1, ZKSCAN2, CENPU, CYB5R4, OLIG1, BHMT2, SNX17, TEFM, LTN1, KLHDC1, DNAJC27, TBL3, TSC1, MARCHF4, CALM1, CCDC88A, LSR, PSMD8, ADCY10, EEF1AKMT4,
CALM3, MIA3, TTC3, GDI2, IGHMBP2, WFDC3, TFDP1, EXOSC3, FBLN7, SMARCD2, HAGH, ALG1, GSPT1, POMT2, CHADL, CCDC69, N4BP3, OGT, ACSL1, ERICH6B, BAAT, AFG2B, PLAT, LEO1, METAP2,
STRBP, MT-ATP8, ADAT2, MFSD6, RFXANK, CDK14, LHFPL5, PRKCH, PGBD5, RUBCN, TRGV2, CUL4A, KBTBD4, ZFYVE26, ISLR2, TLE2, DNM1, VPS51, ACTL6B, MRPL40, NCOA1, SPSB1, NSL1, CMTM7, GTPBP3,
CTSA, DCTN5, UBE2D2, DYNC1I2, METTL15, PEMT, ERBB4, ACOXL, BRWD1, CASKIN2, DLG1, BEND2, BORCS8, FAAP100, EZR, ITGAE, NOL8, NFAT5, CRACD, NAGPA, GDI1, MAPKAPK5, PML, TIMCC, SP3,
KLRF1, ATP5F1B, STOML2, PLK1, FHL1, SERPINI1, UBE2B, LGALS14, ZZEF1, UBA7, SMG8, WASHC5, EOLA1, AP3S2, TRPV1, NEK7, MTF2, WT1, ATG101, ITGAL, PPP5D1P, PTS, ZNF791, ZNF609, RGS5,
ASMTL, CENPB, APLP2, ZNF410, IFT56, ZCCHC4, ZNF76, SLAMF6, ERCC5, KMT5B, INTS14, ZBTB45, POLI, MNAT1, ATAD2, ADAM18, ASH2L, SNRPA, SMIM23, NME2, ANAPC5, LAIR2, EMC9, SSBP2, ATP5MC2,
GUCD1, CBFB, PTEN, ZSCAN12, ZC3H6, LSG1, EEF1A2, NUP160, NOXA1, PEX3, GBA1, PPM1N, SERP1, KCTD9, LRP12, RPL6, LAMP2, DTWD1, SECISBP2L, ZNHIT6, NUP43, TIMM22, UPK3BL1, STMN3, PFKM,
ANO3, PRRC2B, NFIB, CRX, KIAA2013, RPL4, CD4, SLC39A3, NDUFAF2, TVP23B, DNASE1L1, METTL9, SNX25, EDC4, ALKBH3, TBC1D13, ANKRD24, EME2, ZNF554, TMEM144, ARMC10, DPY19L3, TREX2, NSD2, CDC42SE1,
PAIP1, LAIR1, SP9, H2BC11, NEK4, SLC24A1, OTUB2, EIF6, FA2H, WEE2, FBXO36, PPP4R1, YBEY, STX18, TSEN15, MTMR9, CCNL1, CEP95, RPS26, C18orf21, NSFL1C, ALG14, RPL22, ING4, ZNF518A,
AKAP6, FAH, VPS25, ANKS4B, DSTYK, EIF2D, RALY, TUT1, PIGL, RFX3, KMT2B, MFHAS1, KRTCAP2, FERRY3, NSMCE2, USP20, GOSR2, TMEM263, GNB2, NDUFB3, BTBD1, RCOR2, MTHFD2L, SLC50A1, FEZF1,
CD209, ADPGK, RPL37, NOL12, DDIT4, OR52E6, INTS5, HTD2, SEL1L3, UNC5B, SLC35A3, HMG20A, C17orf67, HOXD8, SSNA1, ARHGEF28, ZMAT2, NLRP5, RASSF8, PTPRN, CENPP, LTBP4, TMEM82, RABEP2, TOP3B,
SNRNP35, GMDS, WDPCP, DEUP1, SNAP47, PPT1, NEURL2, BBX, ACSM3, TMEM79, CCNG2, FAM13A, FAM81B, MOB3A, TMEM26, BARHL1, APRT, SLC36A4, ZWILCH, SMG9, TMEM147, TMCO1, USPL1, SPACA3, SLC25A24,
ZNF335, CTNNA2, AAR2, IP6K1, AURKAIP1, GABPA, TRGV4, NFATC3, NCBP3, MEF2D, FAM228B, NUDCD1, ABHD13, MSR1, SUGCT, ULBP1, KNL1, SRRM3, TPRX1, SCRT1, ADGRE2, EZH2, STX16-NPEPL1, ZNF579, DPEP1,
ZNRF1, JMJD1C, OGFOD1, IPO4, ERMARD, DPH7, CST7, SNX15, C9orf78, PHF21B, FADS2, BBS7, YKT6, ZNF570, MRPL55, SSBP1, MRPS34, TMEM41A, HEMGN, TBC1D19, ATL3, SLC13A3, GATM, FBXO22, DOCK5,
MEGF10, MT-ATP6, CIZ1, TCF3, ARID1B, POLR3E, MTBP, SNRPE, PCBP2, ZNF181, ITGA7, RPL37A, DDR1, DAD1, MIS12, MRPL13, CDH26, NOSIP, RAD51AP1, EVI2B, SIRT6, MCAT, MRPS18C, WDR31, RTTN,
LNPK, CMTR1, E4F1, GTF3C5, RBBP5, TJP3, MDH1, CMBL, UTP15, CHEK2, GHITM, DERL2, CLCC1, PDXK, MACROH2A1, ZBBX, MFSD12, TUBB2B, ZNF558, POLR2C, NDUFC2-KCTD14, CHURC1, IGDCC4, TAX1BP1, STEAP1B,
ASCC1, TRIAP1, FKBP7, PDE8A, ZNF689, DMAP1, COMMD4, GDF15, SRSF1, RABEP1, SEMA7A, RPL29, C2CD5, ZSCAN9, CCDC74A, PKM, ARID1A, LMAN2, BIRC6, FOXJ3, IL23R, CYP4F3, HACE1, ELAVL2, YIF1A,
SEC22C, HDDC3, FAM76B, HTR5A, ADIPOR2, JRK, PTPN11, COQ4, TOMM20, TMA16, TACO1, OSBP2, COQ3, TIA1, FAM227B, MPLKIP, FYTTD1, MRPS2, IGLV4-60, ZER1, SMG7, PBX4, RBM33, NOP56, RPS7,
AP1G1, ACTMAP, TOB2, MIA2, ALPI, CDR2, CNNM1, NDUFS3, ARL5A, COPS3, ADIPOR1, TRIP4, KPNB1, PAAT, ZSCAN25, DDX55, SERPINB6, STRA6, ZNF490, DNM2, C2orf42, RFNG, ODF2L, ANP32E, SMCO2,
MLEC, GEMIN6, AP4M1, PFAS, PRDX1, PTPN21, MEF2A, CFAP20, COQ8A, CDK5RAP1, TUBG2, SDAD1, ZBTB21, COL12A1, CAMKV, SOD2, GSAP, RLIG1, EGR4, TENM3, CTNNB1, MED18, HEXIM2, GABPB1, TGS1,
ADGRL1, KCTD5, KDM5C, STEEP1, CAPZA2, ALG3, DNAJC25-GNG10, WRAP53, CFAP74, CPLX1, WDR11, ZNF561, H4C1, ZNF217, PIM3, CHURC1-FNTB, MRPS31, PRCP, DUSP7, ANKRA2, MKRN2, NLRP8, RBPMS, MRAS, EXD3,
ELAC1, SLC33A1, TARBP1, JCHAIN, CCDC18, MBTPS2, ITGB1, TATDN3, NUF2, TUBD1, IFNAR1, POP4, DUS1L, EXD2, NDUFC2, PLAGL1, POLR2J3, TSBP1, DNAJC13, BUB3, GRB2, PPIP5K2, RTN4, ZNF233, GABARAP,
GFI1B, ARHGEF2, ZNF786, GATC, USP36, IFNA2, ZNF106, KDM1A, KCNH6, PPP1R11, TIPRL, NPLOC4, SLC6A1, NDUFS7, RYR1, SEMA4B, SLX9, TMEM68, KLHL26, RPL27, TLK1, DDX5, DRG2, VPS33A, MBD3L1,
GPR42, CCNB1IP1, CCAR1, PDE6D, MTREX, PTP4A1, SCAMP5, BCL7B, SMARCD3, GTF2B, DCP1A, ZNF569, PFN2, RAB3IP, NCAPG2, UBC, C12orf76, PHF19, TRIM46, ATP6AP1L, LCE1C, RBM28, MED4, HP1BP3, BDKRB2,
TRDMT1, DZANK1, CYP4Z1, COL4A6, SAR1B, STX16, COQ8B, WDR25, CYP2R1, AGK, PHF21A, NCOA4, ATP2C1, MAN2C1, TMEM248, HTR3D, MITD1, TMEM167B, FGA, EIF4A2, LRRC59, CLTC, PHGDH, COMMD2, CDIPT,
CCDC39, GTF3C3, GLRA1, COPS7B, MRPL30, FAM89A, LSM5, ECE2, MRPL21, ABCA8, ZNF780A, GPS1, TTI2, ZDHHC16, PSMB6, PRODH2, CCDC77, PTPN2, SNX12, RAB3GAP1, C17orf75, FBXW8, KMT2A, LZIC, WDR24,
CDCA2, TM9SF4, ALDOA, TMEM44, DYNLT2, DCBLD2, EEFSEC, AGTRAP, SLC3A1, CCAR2, ANO8, EIF2B4, CALM2, COG2, HEXIM1, SLC10A7, DNMT3A, SPOCD1, EEF1AKMT4-ECE2, MRPL1, KIF2A, ANAPC2, ARHGAP45, FUT5, IGF1R,
TCN1, VEZT, TAF3, HERC1, UBE2I, PALB2, DYNC2I2, PDXDC1, UQCC6, CELF6, EIF3E, SMARCA1, MTR, RASL11A, ABCD1, H2AC11, CPLX2, ZNF165, LMX1B, STAG1, POLE4, LARGE1, ASAH2B, HEXA, SEC16B,
COX16, YAP1, SNRNP27, NOP16, DOCK10, PRRG2, RBL1, VWA8, VCL, PLIN1, HMGB1, MTIF2, SLC22A15, MBD6, DCTPP1, EXOSC1, RFX7, PCID2, ZNF302, MARCHF8, EIF1AD, SELENOH, LIN9, SAT1, KLLN,
MCL1, CMKLR1, GGACT, INTS12, VMAC, RFC1, EWSR1, STK36, ABCB7, SCN8A, MCM3AP, PRPF8, BBS1, ADAP2, ITGB3BP, SUPT5H, PLXDC1, BLOC1S1, RALBP1, IZUMO4, SRSF4, LGALS13, PGS1, TSLIG3B, HASPIN,
CRYM, DNTTIP1, SYDE1, TLCD3B, PIERCE1, PSMD9, CA11, HIVEP3, CYB5D2, NDUFA11, ENDOV, ZC3H13, ARHGEF1, UBB, PGK1, E2F4, H3C1, LYPLAL1, DYRK4, ATP5PF, TBCD, COL4A5, DPY19L4, IFTAP, GIN1,
MFF, BNIP1, OSMR, WDR36, B4GALT7, TMEM242, UQCC4, GABPB2, ECD, OR5K2, POLD1, SLC35E1, TAB2, WTIP

Transcription factor: ZNF146 (zinc finger protein 146)
